chordoma
Homo sapiens, DISEASES (Jensen lab), knowledge channel; confidence from 1 to 5

A notochordal cancer that derives from cellular remnants of the notochord.

Identifier: DOID:3302
Synonyms: CHDM; chordomas; notochordoma
Parent terms: is a notochordal cancer; is a Germ Cell and Embryonal Neoplasms

Genes annotated directly (1):
- TBXT (T-box transcription factor T): confidence 5, MedlinePlus
